Transcription factor: ETS2 (ETS proto-oncogene 2, transcription factor)
Species: Homo sapiens
Database: TransmiR v3, ChIP-seq

Level 1: binding at a predicted promoter (8):
hsa-mir-3648-1, hsa-mir-3648-2, hsa-mir-6724-1, hsa-mir-6846, hsa-mir-10396a, hsa-mir-6724-3, hsa-mir-10401, hsa-mir-12136
